Organism: Caenorhabditis elegans
Source: Gene Ontology annotations
Aspect: biological process
Evidence codes: IBA biological aspect of ancestor

Genes annotated directly (3):
- taco-1 (Transcriptional regulatory protein): involved in, IBA
- ZK1010.2 (DUF155 domain-containing protein): involved in, IBA
- Y43B11AR.3 (TruB_N domain-containing protein): involved in, IBA

GO term: positive regulation of mitochondrial translation
Any process that activates or increases the frequency, rate or extent of the chemical reactions and pathways resulting in the formation of proteins by the translation of mRNA in a mitochondrion.
Identifier: GO:0070131
Synonyms: positive regulation of mitochondrial protein anabolism; positive regulation of mitochondrial protein biosynthesis; positive regulation of mitochondrial protein formation; positive regulation of mitochondrial protein synthesis
Parent terms: is a positive regulation of translation; is a regulation of mitochondrial translation
Regulates: positively regulates mitochondrial translation
